Organism: Homo sapiens
Source: DisGeNET, all sources
Class: Acquired Abnormality

Score below 0.1, mostly text-mined (8):
- CSF2 (colony stimulating factor 2)
- FN1 (fibronectin 1)
- HSPG2 (heparan sulfate proteoglycan 2)
- LAMC2 (laminin subunit gamma 2)
- SDC2 (syndecan 2)
- SPINK1 (serine peptidase inhibitor Kazal type 1)
- BIN3 (bridging integrator 3)
- ASPG (asparaginase)

Disease: Pseudocyst
UMLS: C0333161
